Organism: Rattus norvegicus
Source: Gene Ontology annotations
Aspect: biological process
Evidence codes: ISO sequence orthology; ISS sequence or structural similarity

Genes annotated directly (1):
- Park7 (Parkinsonism associated deglycase): involved in, ISS; ISO

Further genes annotated to more specific terms (5):
ENSRNOG00000069013, Gatd1, Hagh, Haghl, Pnkd

GO term: cellular detoxification of methylglyoxal
Any process carried out at the cellular level that reduces or removes the toxicity of methylglyoxal. These may include chemical modification or transport of methylglyoxal away from sensitive areas and to compartments or complexes whose purpose is sequestration of the toxic substance.
Identifier: GO:0140041
Parent terms: is a cellular detoxification of aldehyde; part of cellular response to methylglyoxal
Child terms with annotated genes: methylglyoxal catabolic process (6)
